Organism: Danio rerio
Source: FishEnrichr library GO Biological Process GeneRIF
Set type: genes linked to the term through PubMed papers that mention both

Genes (13):
192346, bmp2b, bmp5, clocka, ctsk, ldb2a, ndr1, nomo, smad2, smad3a, smad3b, smad7, tgfb1a

Set: SMAD protein signal transduction (GO:0060395)
